Organism: Homo sapiens
Source: Harmonizome dataset CTD Gene-Chemical Interactions
Set type: chemical
Association: gene-chemical associations by manual literature curation
Measurement: association by literature curation

Genes (34):
IL6, CXCL8, G6PD, CDK4, IL1B, IL4, PTGS2, MAPK1, CKM, THY1, IL5, CDK2, PTAFR, INS, UCP1, ADRB3, RB1, CSF2, ADRB2, ADRB1, TNF, CCL5, MAPK3, NR3C1, MPO,
NOS2, CAT, FGF2, NFKBIA, FN1, CD44, LDLR, REN, CCL3

Set: Albuterol
A member of the class of phenylethanolamines that is 4-(2-amino-1-hydroxyethyl)-2-(hydroxymethyl)phenol having a tert-butyl group attached to the nirogen atom. It acts as a beta-adrenergic agonist used in the treatment of asthma and chronic obstructive pulmonary disease (COPD). (Chemical Entities of Biological Interest Ontology, CHEBI_2549)
Link: http://ctdbase.org/detail.go?type=chem&acc=D000420
